Gene list: Ganglioside GA2 (d18:1/25:0)
Species: Homo sapiens
Database: Harmonizome dataset HMDB Metabolites of Enzymes
Link: http://www.hmdb.ca/metabolites/HMDB04898
Set type: metabolite
Association: protein-metabolite associations by manual literature curation
Measurement: association by literature curation

Genes (10):
B4GALNT1, GLB1, GM2A, HEXA, HEXB, LCT, NEU1, NEU2, NEU4, ST3GAL5
